Relations of Homo sapiens MYBPC1 in MSigDB transcription factor motif sets, through Pathway Commons

MYBPC1 has its expression controlled by CEBPA; CEBPB; GFI1; HMGA1; MEIS1; NF1; PAX4; PAX8; PITX2; POU1F1; POU2F1; POU3F2; REPIN1; VSX1; ZHX2.